# abnormal glycosaminoglycan level

Organism: Mus musculus
Source: Mouse Genome Informatics, Mammalian Phenotype annotations of single-gene genotypes

any change in the amount of glycosaminoglycan, including chondroitin sulfate, dermatan sulfate, keratan sulfate, heparin sulfate, heparin, and/or hyaluronan and other long unbranched polysaccharides consisting of a repeating disaccharide unit

Genes whose perturbation gives this phenotype (9):
- Slc35a3 (solute carrier family 35 (UDP-N-acetylglucosamine (UDP-GlcNAc) transporter), member 3): Slc35a3<em1Tfric>/Slc35a3<em1Tfric> PMID:37053259
- B3gat3 (beta-1,3-glucuronyltransferase 3): B3gat3<tm1Hkit>/B3gat3<tm1Hkit> PMID:20164174
- Arsg (arylsulfatase G): Arsg<tm1Tdi>/Arsg<tm1Tdi> PMID:22689975
- Aspn (asporin): Aspn<tm1.2Mmac>/Aspn<tm1.2Mmac> PMID:28859141
- Csgalnact1 (chondroitin sulfate N-acetylgalactosaminyltransferase 1): Csgalnact1<tm1.1Migar>/Csgalnact1<tm1.1Migar> PMID:30459452
- Cybb (cytochrome b-245, beta polypeptide): Cybb<tm1Din>/? PMID:32655758
- Ids (iduronate 2-sulfatase): Ids<tm1Muen>/Y PMID:17876721; Ids<tm1Dkji>/Y PMID:20652491; Ids<tm1Dkji>/Y PMID:22847837
- Hgsnat (heparan-alpha-glucosaminide N-acetyltransferase): Hgsnat<tm1a(EUCOMM)Wtsi>/Hgsnat<tm1a(EUCOMM)Wtsi> PMID:27491071
- Arsk (arylsulfatase K): Arsk<tm1b(KOMP)Wtsi>/Arsk<tm1b(KOMP)Wtsi> PMID:32856704

Further genes annotated to more specific terms (14):
- Arsb (arylsulfatase B)
- Col2a1 (collagen, type II, alpha 1)
- Eif2b5 (eukaryotic translation initiation factor 2B, subunit 5 epsilon)
- Esr2 (estrogen receptor 2 (beta))
- Fgf9 (fibroblast growth factor 9)
- Galns (galactosamine (N-acetyl)-6-sulfatase)
- Golgb1 (golgin B1)
- Gusb (glucuronidase, beta)
- Hyal1 (hyaluronoglucosaminidase 1)
- Hyal2 (hyaluronoglucosaminidase 2)
- Idua (iduronidase, alpha-L)
- Sim2 (single-minded family bHLH transcription factor 2)
- Stab2 (stabilin 2)
- Wrn (Werner syndrome RecQ like helicase)

Identifier: MP:0011475
Synonyms: abnormal GAG level; abnormal mucopolysaccharide level
Parent terms: is a abnormal homeostasis
Child terms with annotated genes: abnormal urine glycosaminoglycan level (6); abnormal hyaluronic acid level (9)
